Organism: Mus musculus
Source: DIANA-TarBase v9

Targets supported by HITS-CLIP (4):
Acvr1b, Bscl2, Clta, Mapk3

microRNA: mmu-miR-106a-3p
